MLLT6 (Homo sapiens): relations recorded in MSigDB transcription factor motif sets

MLLT6 has its expression controlled by ATF1; CREB1; E2F1; EBF2; ELK1; ESRRA; ETS2; FOXA2; FOXF2; FOXO1; FOXO4; GTF2A1; GTF2A2; GTF3A; HNF1A; HNF4A; KAT2B; LEF1; LMO2; MAZ; MEF2A; MTF1; MYOD1; NR1H4; NR6A1.
MLLT6 has its expression controlled by OR5I1; PAX4; PITX2; PPARA; REL; RELA; RORA; SOX5; SOX9; SP1; STAT6; TCF3; TP53; ZBTB14; ZEB1; ZIC2.